Organism: Homo sapiens
Source: Harmonizome dataset WikiPathways Pathways 2024
Set type: pathway
Association: protein-pathway associations from curated pathways
Measurement: association by literature curation

Genes (31):
TBXAS1, PPARG, CYP4F2, PLA2G4B, PTGIS, ACOX1, PTGDS, PLA2G5, PTGDR2, AKR1B1, ACOX2, PRXL2B, PLA2G4A, PTGIR, PTGR1, EHHADH, CYP4A11, PTGS2, CYP4F12, PPARD, HPGD, ACAA1, CYP4A22, PTGFR, PTGR2,
TBXA2R, ACOX3, PTGDR, PTGES, PLA2G6, PTGS1

Set: Eicosanoid metabolism via cyclooxygenases COX
Link: https://www.wikipathways.org/pathways/WP4719.html
